# sphingosine kinase activity

Organism: Arabidopsis thaliana
Source: Gene Ontology annotations
Aspect: molecular function
Evidence codes: IBA biological aspect of ancestor; IDA direct assay; IEA electronic annotation; TAS traceable author statement

Catalysis of the reaction: a sphingoid base + ATP = a sphingoid 1-phosphate + ADP + H+.

Genes annotated directly (4):
- LCBK1 (long-chain base (LCB) kinase 1): enables, IDA PMID:15695468; IBA; IEA
- LCBK2 (Diacylglycerol kinase family protein): enables, TAS PMID:15665242; IEA
- SPHK1 (sphingosine kinase 1): enables, TAS PMID:15665242; IDA PMID:18557834; IDA PMID:21330371; IDA PMID:22275366; 1 more
- SPHK2 (Diacylglycerol kinase family protein): enables, IDA PMID:21330371; IDA PMID:22275366; IEA

Identifier: GO:0008481
Parent terms: is a lipid kinase activity; is a phosphotransferase activity, alcohol group as acceptor
